Organism: Homo sapiens
Source: Enrichr library Jensen DISEASES
Set type: genes associated with a disease
Resource: http://diseases.jensenlab.org/

Genes (12):
- PRSS21 (serine protease 21)
- ADM5 (adrenomedullin 5 (putative))
- SAP30 (Sin3A associated protein 30)
- CPSF2 (cleavage and polyadenylation specific factor 2)
- PTAR1 (protein prenyltransferase alpha subunit repeat containing 1)
- GOSR1 (golgi SNAP receptor complex member 1)
- BCL2L10 (BCL2 like 10)
- TICAM1 (TIR domain containing adaptor molecule 1)
- LEO1 (LEO1 component of Paf1/RNA polymerase II complex)
- GTF2H1 (general transcription factor IIH subunit 1)
- CD40LG (CD40 ligand)
- PRNT (prion locus lncRNA, testis expressed)

Gene list: Rift Valley fever
